Experiment (factor, PMID, method, cell type, species): YY1 23942234 CHIPSEQ MYOBLASTSANDMYOTUBES MOUSE
Species: Mus musculus (genes given as human orthologs)
Database: ChEA3, literature ChIP-seq library
Content: genes bound by the factor in one published ChIP-seq study

Putative targets (1270):
AARS1, AARS2, ABCA12, ABCA5, ABCB8, ABCC5, ABCD2, ABCE1, ABHD12, ABL2, ABRAXAS2, ABTB2, ACAD11, ACIN1, ACO2, ACP2, ACTR3B, ACTR8, ACYP2, ADAMTS14, ADARB2, ADCY7, ADCY8, ADGRL3, ADK,
ADNP, AFG1L, AFG2A, AFTPH, AGBL4, AGPS, AHCYL1, AHCYL2, AHI1, AHNAK, AIG1, AIP, AKAP8, AKAP8L, AKT1S1, ALDH7A1, ALG1, ALG12, ALG3, ALG8, ALK, ALKBH3, ALKBH8, AMD1, AMPD3,
ANAPC1, ANGEL2, ANK1, ANK3, ANKFY1, ANKRD13C, ANKRD17, ANKRD37, ANKRD6, ANKS1B, ANP32B, ANXA1, ANXA9, AP2B1, AP3D1, APBB2, APC, APP, APPBP2, ARB2A, ARF4, ARFGAP2, ARHGAP18, ARID2, ARID4A,
ARMC6, ARMC8, ARNT, ASAP1, ASXL1, ATE1, ATF1, ATF4, ATF7IP, ATG13, ATG14, ATG4D, ATG7, ATP13A1, ATP2B1, ATP5F1A, ATP5MC1, ATP5MC2, ATP5MF, ATP5MG, ATP6V0A1, ATP6V0C, ATP6V1G2, ATPAF2, ATRX,
ATXN10, ATXN2, AUP1, AVEN, B4GALT3, BAD, BANP, BAZ2B, BBIP1, BBS1, BBX, BCAS2, BCAS3, BCL2L13, BCL7A, BCLAF1, BCO2, BDNF, BLK, BLOC1S5, BLTP3B, BNIP1, BPTF, BRD2, BRIP1,
BRIX1, BRPF3, BSDC1, BTF3, C12orf57, CACNA1E, CACYBP, CAMK1D, CAMLG, CAP1, CAPN8, CAPRIN1, CAPZA1, CASD1, CBL, CBX5, CC2D2A, CCAR1, CCDC117, CCDC12, CCDC124, CCDC142, CCDC18, CCDC25, CCDC43,
CCDC47, CCDC59, CCDC71, CCM2, CCNK, CDC23, CDC26, CDC45, CDC50A, CDH20, CDK14, CDK5RAP2, CDK8, CDKAL1, CDYL, CENPL, CENPT, CEP250, CEP350, CERT1, CFAP36, CHCHD2, CHCHD6, CHD2, CHD3,
CHD9, CHFR, CHM, CHN1, CHRAC1, CIAO3, CIRBP, CLK4, CLN3, CLPB, CLTC, CNKSR3, CNNM2, CNOT1, CNOT10, CNOT2, CNOT4, CNTLN, COA3, COG4, COIL, COL19A1, COMMD9, COPS2, COPS3,
COPS4, COPS5, COPZ1, COQ6, COQ9, COX10, COX20, COX7B, COX7C, COX8A, CPE, CPEB4, CPSF2, CPSF6, CR1L, CRADD, CRISP1, CRK, CRKL, CSDE1, CSNK1A1, CSTF1, CSTF2T, CSTF3, CTDNEP1,
CTIF, CUEDC2, CUX1, CWC22, CWC27, CXXC1, CYB5D2, CYTH1, DAAM1, DARS2, DAXX, DCAF15, DCN, DCTN4, DCUN1D2, DDC, DDX17, DDX23, DDX39B, DDX3X, DDX4, DDX41, DDX47, DDX51, DEDD,
DEK, DEPTOR, DESI2, DGKH, DHPS, DHX30, DHX35, DHX36, DHX38, DIDO1, DLC1, DMAC2, DNAAF10, DNAAF5, DNAJA3, DNAJB11, DNAJC11, DNAJC7, DNAJC8, DNLZ, DNMT3A, DNMT3B, DNTTIP2, DOHH, DOLK,
DOT1L, DPAGT1, DPF2, DPH1, DPH3, DPY30, DPYD, DRC8, DTNB, DTNBP1, DTX4, DUS3L, DYNC2I2, ECH1, ECI1, EEF1A1, EEF1E1, EEF2, EFCAB5, EFHB, EFR3B, EHD3, EIF2B5, EIF2S1, EIF3B,
EIF3E, EIF3F, EIF3H, EIF4A1, EIF4B, EIF4G2, EIF4H, EIF5, ELOB, ELP4, EMC6, EMG1, ENSA, EP300, EPB41L4A, EPC1, EPHX4, EPN2, ERAL1, ERBIN, ERCC8, ERH, ERI3, ESCO1, ESCO2,
ETAA1, ETV1, EWSR1, EXD2, EXOC4, EXOC6B, EXOC7, EXOSC10, EXOSC2, FABP12, FAF2, FAHD1, FAM193B, FANCB, FANCL, FARS2, FARSA, FASTK, FASTKD2, FASTKD4, FBLN5, FBRSL1, FBXL18, FBXL19, FBXL9P,
FBXO28, FBXO36, FBXO4, FDX2, FEM1A, FIG4, FILIP1L, FIZ1, FKBP6, FKTN, FLACC1, FNBP4, FNDC1, FNDC3B, FPGS, FSCN1, FTSJ3, FUBP1, FUZ, FXR1, GABPA, GABPB2, GABRG3, GAD2, GADD45GIP1,
GALC, GATB, GBA1, GCOM1, GDI1, GET1, GET3, GIT2, GK5, GLG1, GLIS1, GLIS3, GLYR1, GMDS, GNAI1, GNAI3, GNL3L, GNPAT, GON4L, GOSR1, GPATCH3, GPATCH4, GPATCH8, GPBP1, GPBP1L1,
GPC6, GPHN, GPN1, GPR107, GPR155, GPX8, GRAMD1B, GRIPAP1, GRWD1, GTF2H3, GTF3C2, GTF3C6, GTPBP8, GUSB, GYS2, H4C8, HACD2, HAPLN1, HBS1L, HCFC1, HDAC2, HDLBP, HEATR5A, HEATR6, HEMK2,
HIF1AN, HIPK1, HIVEP1, HMGXB4, HNRNPA2B1, HNRNPC, HNRNPK, HNRNPM, HNRNPUL1, HPSE2, HSD17B10, HSF1, HSPA9, HSPBP1, HTATSF1, HTR7, HTT, IDH3B, IFT80, IGBP1, IMP4, IMPG2, ING4, INHBA, INO80B,
INPP4B, INSC, INTS6, INTS8, INTS9, INTU, IPCEF1, IPO8, IPPK, IQCH, IQUB, ISCA2, ITFG1, ITM2B, IWS1, JARID2, JMJD1C, KAT5, KAT6A, KAT6B, KAT7, KAT8, KATNB1, KCNH1, KCNIP4,
KCNQ3, KCNQ5, KCNT2, KDM2A, KDM3A, KDM5C, KDM6A, KIDINS220, KIF15, KIF20A, KIF5B, KLHL41, KLHL5, KMT2B, KMT2C, KMT2E, KMT5B, KNL1, KPNA6, KPTN, KRT36, KRT86, L3MBTL3, LAMA3, LAMC1,
LARS2, LCP1, LEF1, LEMD2, LGALS9, LHFPL2, LIN28B, LIN52, LIN7A, LIN9, LIPK, LIPN, LMAN1, LNPEP, LONP1, LPCAT3, LRCH1, LRGUK, LRP12, LRRTM3, LSM3, LSM7, LTBP1, LUC7L3, LUM,
LYRM7, MACF1, MADD, MAEA, MALAT1, MAML1, MANF, MAP1LC3B, MAP2K5, MAPK8, MARK3, MATR3, MAU2, MCM10, MCM5, MCMBP, MDC1, MED1, MED13, MED21, MED24, MED25, MED27, MED4, MED6,
MEF2A, MEF2C, MEIS1, MEIS2, MESD, MET, METAP1D, METTL16, METTL2A, METTL3, METTL4, METTL9, MFF, MFN1, MFSD8, MGAM, MICU2, MIEF1, MIPOL1, MIX23, MMADHC, MMS19, MOCS3, MOK, MORF4L1,
MORF4L2, MORN4, MOSPD3, MPC2, MPDU1, MPHOSPH6, MRM3, MROH1, MRPL1, MRPL11, MRPL18, MRPL19, MRPL2, MRPL21, MRPL22, MRPL24, MRPL27, MRPL32, MRPL35, MRPL36, MRPL37, MRPL38, MRPL42, MRPL45, MRPL46,
MRPL47, MRPL48, MRPL49, MRPL50, MRPL52, MRPL58, MRPL9, MRPS10, MRPS14, MRPS15, MRPS18A, MRPS18B, MRPS18C, MRPS27, MRPS30, MRPS35, MRPS7, MRPS9, MRRF, MSI2, MSS51, MTCH2, MTF2, MTFP1, MTMR10,
MTO1, MTREX, MTX1, MTX3, MYBBP1A, MYL6, MYLK4, MYNN, MYO10, MYO3A, MYOCD, N4BP1, N4BP2L2, NAA15, NAA25, NAA60, NACA, NACC2, NAGPA, NAPEPLD, NARF, NARS1, NAV3, NBAS, NBR1,
NCAPH2, NCF2, NCOR1, NCS1, NDC80, NDRG3, NDUFA2, NDUFA3, NDUFA9, NDUFB8, NDUFC1, NDUFS1, NDUFS2, NDUFS4, NDUFS6, NDUFS7, NDUFS8, NECAB1, NECAP1, NEGR1, NELFA, NELL2, NF1, NFE2L1, NFIB,
NFIC, NFIX, NFYC, NGDN, NKAIN2, NKAIN3, NMT1, NMT2, NOB1, NOL11, NOP53, NOTCH2, NPTN, NSD1, NSF, NSFL1C, NSL1, NSRP1, NSUN2, NTN5, NUBPL, NUDCD3, NUDT21, NUFIP2, NUP155,
NUP160, NUP205, NUP35, NUP50, NUP88, NUS1, OAZ1, ODF2, OGDH, OS9, OSBP2, OSBPL11, OSBPL9, OTUB1, OXA1L, PAFAH1B1, PAK3, PAK4, PANK4, PAPPA2, PARD3, PASK, PCDH15, PCED1A, PCED1B,
PCF11, PCGF1, PCGF5, PCIF1, PCNP, PCNT, PDCD2L, PDE4D, PDE4DIP, PDHB, PDHX, PDS5A, PDS5B, PDSS1, PDSS2, PEG3, PELP1, PEPD, PEX1, PEX14, PEX19, PEX7, PFDN1, PFDN2, PFDN4,
PFDN5, PFDN6, PGGT1B, PHF12, PHF14, PHF8, PIAS1, PIAS4, PICK1, PIGK, PIGU, PIK3C3, PIKFYVE, PIP5K1A, PLA2G6, PLCB1, PLEC, PLOD3, PLPBP, PNISR, PNPLA6, PNPT1, PNRC1, POGLUT1, POGZ,
POLE4, POLR1C, POLR2A, POLR2D, POLR3D, POLR3K, POU1F1, POU2F1, PPIL4, PPM1G, PPP1CC, PPP1R10, PPP1R12A, PPP1R12B, PPP1R14C, PPP1R15B, PPP1R21, PPP1R8, PPP4R3A, PPP4R3B, PPP6C, PPP6R3, PPRC1, PPT1, PPWD1,
PRCC, PRDM4, PRDX3, PREB, PRELID1, PREPL, PRKAA1, PRKAG2, PRKAR1B, PRKCSH, PRMT1, PRMT5, PRMT7, PRPF38A, PRPF38B, PRPF8, PRPSAP1, PRR14, PRR5L, PRRC2C, PRRX2, PRUNE2, PSMA2, PSMB1, PSMB5,
PSMB6, PSMB7, PSMC3, PSMC5, PSMC6, PSMD1, PSMD7, PSPC1, PTBP1, PTCD3, PTK2, PTMA, PTPA, PTPRA, PTPRD, PTPRM, PTRH1, PUF60, PUM1, PUS3, PYM1, QRICH1, QRSL1, QTRT1, RAB14,
RAB1A, RAB1B, RAB28, RAB3GAP1, RAB6A, RABGAP1L, RABL3, RAC1, RACGAP1, RAD21, RAD51B, RAF1, RALA, RALGAPA2, RALYL, RANBP10, RANBP2, RANBP3, RAPGEF1, RBBP4, RBFOX2, RBL1, RBM12, RBM15, RBM19,
RBM25, RBM26, RBM27, RBM28, RBM39, RBM4, RBM8A, RBX1, RCAN1, RCC1L, RER1, REXO1, RFC4, RFX3, RGS20, RHBDD3, RIMS2, RIOK3, RNF114, RNF13, RNF135, RNF169, RNF24, RNF26, RNF44,
RNGTT, RPA2, RPAP1, RPF1, RPF2, RPL12, RPL13A, RPL18, RPL22, RPL22L1, RPL23A, RPL3, RPL30, RPL35A, RPL36, RPL4, RPL7L1, RPP30, RPRD2, RPS11, RPS26, RPS27, RPS28, RPS3, RPS6KB2,
RPTOR, RPUSD4, RRM1, RRM2B, RRP15, RRP7A, RSPRY1, RSRC2, RUFY1, RUNDC1, SAFB, SAFB2, SAP30BP, SAR1B, SARAF, SARNP, SARS2, SART1, SART3, SASS6, SBF1, SBNO2, SCFD1, SCP2, SCYL1,
SCYL3, SDF4, SDHB, SDHC, SEC23B, SEC23IP, SEC24B, SEC62, SEMA3C, SEMA3D, SEMA3E, SEMA5A, SERBP1, SERP1, SF3A1, SF3B2, SF3B3, SFPQ, SFSWAP, SFXN1, SGCD, SGK1, SGMS1, SH3BP5L, SH3RF3,
SHISA9, SIN3B, SIRT1, SIRT2, SKA2, SKAP2, SLA, SLAMF9, SLC17A5, SLC25A26, SLC25A44, SLC26A7, SLC2A9, SLC38A1, SLC39A14, SLC39A7, SLC39A9, SLC45A3, SLC4A10, SLC5A6, SLC66A1, SLC68A1, SLC71A1, SLC8A3, SLMAP,
SMARCA4, SMARCB1, SMARCD1, SMC4, SMCR8, SMG5, SMIM11, SMNDC1, SMYD3, SMYD5, SND1, SNHG7, SNORD43, SNRNP35, SNW1, SNX1, SNX13, SNX17, SNX4, SNX5, SOCS5, SON, SORBS1, SORBS2, SORCS1,
SOX5, SP1, SPAG7, SPATS2, SPATS2L, SPC24, SPCS2, SPECC1, SPEF1, SPG11, SPHK2, SPINK13, SPNS1, SPRYD4, SRD5A2, SRGAP3, SRP68, SRRM2, SRSF1, SRSF2, SRSF3, SSR4, ST6GAL1, ST7L, STEAP2,
STK11, STK40, STUB1, SUCLG2, SUGCT, SUMF1, SUMO2, SUPT5H, SUPT7L, SURF2, SUV39H1, SUV39H2, SYBU, SYF2, SYNPO2, SYT1, SYTL3, TAB1, TAB3, TACR1, TAF2, TAF3, TAF5, TAF6, TAF8,
TAFA2, TANGO6, TAOK1, TAOK2, TARDBP, TBC1D14, TBC1D15, TBC1D21, TBC1D22B, TBC1D5, TBCC, TCERG1, TCF4, TCF7L1, TCP11L1, TCTN2, TET2, TEX14, TGDS, TGFB2, THAP1, THAP2, THAP3, THOC1, THOC2,
THTPA, TIA1, TIAL1, TIMM17A, TIMM22, TIMM44, TIMM50, TJAP1, TLK1, TLK2, TM2D1, TM9SF4, TMED10, TMED9, TMEM101, TMEM11, TMEM126B, TMEM131, TMEM168, TMEM17, TMEM200A, TMEM209, TMEM59, TMEM62, TMPRSS12,
TMPRSS15, TMPRSS7, TNKS, TNKS2, TNPO3, TNRC6B, TNS1, TOB2, TOGARAM1, TOMM22, TOMM40L, TOPORS, TOR1A, TPCN1, TPM3, TRA2A, TRA2B, TRAK2, TRAPPC8, TRDN, TRIP11, TRIP4, TRIT1, TRMT1, TRPM8,
TSC1, TSLIG3A, TSR1, TSSK6, TTC17, TTC19, TTC27, TTLL11, TUBA1A, TUBA1B, TUBGCP6, TXNDC15, TXNRD2, TYW1, TYW2, TYW3, UBA1, UBA3, UBA52, UBAP1, UBB, UBE2G1, UBE2J2, UBE2L3, UBE2S,
UBE2V2, UBE3A, UBE3B, UBE4B, UBIAD1, UBL7, UBN2, UBR3, UBR4, UBXN11, UCHL5, UFC1, UNC119B, UNC5D, UPF3B, UQCC1, UQCRB, UQCRC1, UQCRH, URM1, UROD, USE1, USF1, USP21, USP31,
USP38, USP54, UTP20, VAV3, VCAN, VDR, VGLL4, VMA12, VMP1, VPS11, VPS33A, VPS50, VPS52, VPS53, VTI1A, WAC, WARS2, WBP11, WDR13, WDR18, WDR33, WDR46, WDR48, WDR75, WDR77,
WDR82, WIPF2, WIZ, WSB1, WWP1, XIST, XKR6, XPO4, XPO6, XPO7, YARS2, YDJC, YIF1A, YME1L1, YOD1, YTHDF3, YWHAE, YY1, ZBTB11, ZBTB17, ZBTB40, ZC3H11A, ZC3H4, ZC3H6, ZC3H7A,
ZC3HC1, ZCCHC10, ZCCHC4, ZCCHC8, ZCWPW1, ZDHHC17, ZFAT, ZFHX4, ZFP37, ZFYVE26, ZG16, ZHX1, ZHX2, ZMAT2, ZNF106, ZNF292, ZNHIT3, ZRANB2, ZSWIM1, ZZZ3
